Transcription factor: ZNF280C (zinc finger protein 280C)
Species: Homo sapiens
Database: ChEA3 tissue library, lymphatic
Content: genes co-expressed with the factor in samples of this tissue

Co-expressed genes (300):
RNF111, SDE2, ZBTB6, ATP13A3, KCTD18, NONOP2, AL132640.1, CNBD2, RP11-15P13.1, ARHGAP19-SLIT1, RPS3P2, IGKV1D-16, MIPEPP1, TSGA10, RP1-223H12.5, ZNF92, PABPC1P3, AP1S3, RBBP8P1, CTBP2P6, PSEN1, RP11-417N10.5, TUBB4BP2, CTHRC1P1, RP11-829H16.5,
RP11-491H9.4, RP11-573M3.3, ZNF562, RP11-544M22.3, EIF2S2P5, MKI67P1, PPM1D, RPS20P15, RP4-673D20.5, AC010522.1, ARFGEF2, RP11-383F6.1, AC016894.1, AP000662.9, SDHDP2, TRAJ30, NDUFA8P1, EBAG9P1, AL590762.11, RP11-378G13.2, RP11-428L21.2, AANAT, IFNA5, RP5-1073F15.1, RP11-712B9.6,
AC062016.2, RP11-142L1.3, CYCSP32, KIAA0753, RP11-109M19.4, KLF3P1, MYL12BP2, RP11-883G10.1, KRT8P34, TRAJ4, RP11-300D11.3, TBX4, MTNR1B, AP001258.5, PTH2R, OR52U1P, RPL26P35, AC013267.1, TRAJ17, CTB-10G5.1, RP11-588L15.1, CTBP2P4, PXT1, FAM197Y6, RP11-792A8.3,
RP11-457M11.6, RP3-437C15.1, RP11-46H11.2, FAM221B, AC006195.2, LHX4, LTV1P1, RPL23AP35, HMGN1P36, RP11-807E13.2, PSMD10P1, RP3-391O22.3, RP11-212D19.5, UPF3AP3, CH17-60O17.11, IGHVII-44-2D, STX8P1, RP11-684B2.3, NSRP1P1, RP11-708L7.9, NUCLEOLINP1, ZNF519P4, RPS4XP14, AC011742.3, RP11-114G11.3,
RP11-478C6.4, RP11-383J24.2, MDGA1, ZBTB21, CYCSP55, GAPDHP62, RP11-96O20.4, BNIP3P27, RPL34P6, RPS17P5, CLN6, PAPOLG, ART1, PABPC1P1, ZNF284, AL353662.1, UBE2CP2, CTD-2370N5.3, COX15, RP11-30L15.4, PIWIL2, ZNF416, MTND3P1, AL355480.2, RP11-1109M24.14,
RP11-77K12.7, PRMT8, POU5F1P6, SUN3, ZNF681, MTND4P23, TMEM105, CTD-2623N2.3, MAPK6P3, PNLIPP1, NDUFB8P2, RP1-37M3.8, RP11-314N13.10, CTC-308K20.4, KIF3A, CDH10, RP11-545M17.2, RP11-182I10.1, CYP2B7P, AC107081.1, CHST10, AC073657.1, PLSCR2, RP11-423E7.1, OR8S1,
ZG16, MGAT4EP, CTD-3006G17.2, RP11-718B12.5, KDM7A, CTD-3116E22.6, RP1-27O5.3, GDPD4, FAM228A, RPL12P18, ALOX12P1, RBMY2FP, CTD-2349B8.1, NDUFB5P1, TRAJ8, RPS15AP10, FOXI3, RP3-342P20.2, SNRPGP4, RP11-401N16.2, FRMD7, RP4-631H13.6, GS1-124K5.10, HNRNPA1P3, TMPPE,
RP5-837O21.2, OCLM, ENPP7P8, IGKV3D-20, CTB-20D2.1, CTA-276O3.4, ZFP69B, TPM4P1, RP11-428G5.7, RP11-322D14.1, OR7E115P, FTLP10, OR7E128P, AKR1B10P2, AL645728.1, UBE3D, NECAP1, AC008522.1, NUBP1, MYL7, AC004824.1, AC004824.2, TNFAIP6, IL1A, AC079248.1,
MTCO2P2, CEP192, COX7CP1, DNAI3, SLC18A1, AL596220.1, SLC60A1, GPR25, RP11-420K14.3, RPL35P2, SLC22A9, SRSF12, BCLAF1P2, TMEM164, RP11-333E13.2, TMED11P, TRAJ10, RP11-267N12.2, PIGHP1, OR10AE1P, AL356289.1, TMEM179B, MXD1, RP11-406H23.5, ZNF543,
OR7A17, RP13-130D24.1, ZCCHC7, RP11-692M12.5, RP11-253I19.4, AKR1D1, RP11-668G10.2, BACH1, CTC-512J12.7, RUBCN, AF165138.7, FAM197Y2, RP11-166O4.4, SC22CB-1E7.1, CLDN20, SMTNL1, CBL, VRTN, CLEC9A, AMD1P4, TDRD12, BCL2L12, CCDC62, SETP6, AMBN,
RP4-604A21.1, CHRNB3, ERN2, MTRNR2L13, RP11-29H23.5, CABLES2, ECT2L, AL022397.1, AC138645.1, RP1-272E8.1, GLIS3, RP11-386I23.1, DPPA3, PPP1R13B, OFCC1, CLN8, PNPLA5, BLTP3B, HNRNPA3P15, TRAJ3, AK3P3, TENT4B, GJB2, CTC-454I21.3, RPL7AP10,
RP11-368M16.3, HOOK3, RPL7P41, AP000936.1, PRSS40A, PAIP1P1, PNO1, FAM9B, RP11-483G21.3, RHOT1, SDCBPP1, CRLF2, HSF5, IGSF9B, RP3-453I5.2, AGGF1P8, ZNF365, P2RX3, PABPC1L2A, CDC42P4, MTRNR2L7, STK31, HYAL4, ZNF445, RP11-308D16.2
